# protein localization to adherens junction

Organism: Mus musculus
Source: Gene Ontology annotations
Aspect: biological process
Evidence codes: IBA biological aspect of ancestor; IEA electronic annotation; IMP mutant phenotype; ISO sequence orthology; ISS sequence or structural similarity

Any process in which a protein is transported to, and/or maintained at the adherens junction.

Genes annotated directly (5):
- Dlg5 (discs large MAGUK scaffold protein 5): acts upstream of or within, IMP PMID:17765678
- Actb (actin, beta): involved in, IEA; ISO
- Tjp1 (tight junction protein 1): involved in, ISO
- Scrib (scribbled planar cell polarity): involved in, IEA; ISO
- Mpp7 (membrane protein, palmitoylated 7 (MAGUK p55 subfamily member 7)): involved in, ISS; IBA; ISO

Identifier: GO:0071896
Synonyms: protein localisation in adherens junction; protein localisation in cell-cell adherens junction; protein localisation to adherens junction; protein localisation to cell-cell adherens junction; protein localization in adherens junction; protein localization in cell-cell adherens junction
Parent terms: is a protein localization to cell-cell junction
